# DBTRG05MG

Organism: Homo sapiens
Source: Harmonizome dataset CCLE Cell Line Gene Mutation Profiles
Set type: cell line
Association: gene-cell line associations by mutation of gene in cell line
Measurement: gene mutation by hybrid capture sequencing

Genes (95):
PCDH15, MCM3AP-AS1, TMPO, BRAF, NOTCH4, INHBA, CDK13, RANBP17, GRIA3, EPHA6, MAP3K3, PRKDC, NCOA2, BTG1, HNF1A, PPP1R3A, CCNE1, FLI1, ADAM28, MAP2K1, FOXE1, RPS6KA5, CHD1, ZAP70, PIK3C2G,
RGL4, TSC1, RALGDS, ILK, ITPR2, EGFR, PTPN11, MECOM, RGL2, TOPBP1, RPS6KC1, PDE4DIP, SULF1, MAML2, TGFB2, ADAM17, DAPK1, MYO3B, BCR, ABCC3, CLTCL1, PARP9, PER1, GPHN, CASP3,
ROS1, NPR1, AURKC, MAML3, HOXA11, NUP214, TTN, TMEM123, OBSCN, MAP3K1, SRMS, FGFR3, EP300, KAT6B, AKAP12, GUCY2C, NEK3, CSF2, RECQL4, FGFR1, FSTL3, F8, GRK1, SNX19, CEP43,
KIAA1549, LRGUK, NUP153, CACNB2, PDK4, FN1, ASPH, HIPK3, NCAM1, MAK, TP63, MAP3K14, PLK3, CYSLTR2, MSH3, PAX3, KMT2C, EPHB6, MAF, STK31
